smooth muscle contraction involved in micturition
Macaca mulatta, Gene Ontology annotations

The process leading to shortening and/or development of tension in the urinary bladder smooth muscle tissue involved in the expulsion urine from the body.

Identifier: GO:0060083
Parent terms: is a urinary bladder smooth muscle contraction; part of micturition
Aspect: biological process
Evidence codes: IEA electronic annotation

Genes annotated directly (1):
- KCNMA1 (potassium calcium-activated channel subfamily M alpha 1): involved in, IEA
